Gardner-Arnstein feline sarcoma virus: curated Gene Ontology annotations
Source: UniProt-GOA
Evidence codes: ISS sequence or structural similarity

host cell plasma membrane (cellular component, GO:0020002)
- P0DOH1 (Glyco-Gag protein): located in, ISS
